Disease: congenital amegakaryocytic thrombocytopenia 2
Species: Homo sapiens
Database: Rat Genome Database disease ontology annotations
Description: A thrombocytopenia characterized by thrombocytopenia with progression to pancytopenia, aplastic anemia, and bone marrow failure that has material basis in homozygous mutation in the THPO gene on chromosome 3q27.
Identifier: DOID:0061002
Synonyms: CAMT2
Parent terms: is a congenital amegakaryocytic thrombocytopenia
Evidence codes: IAGP association of genotype and phenotype

Genes annotated directly (1):
- THPO (thrombopoietin): IAGP from ClinVar; IAGP from OMIM; IAGP from ClinVar PMID:25741868
